# Glce

Organism: Mus musculus
Source: miEAA, miRTarBase mature

microRNAs (4):
- mmu-miR-26a-5p
- mmu-miR-297a-5p
- mmu-miR-30e-5p
- mmu-miR-340-5p
